Organism: Homo sapiens
Source: Enrichr library Rummagene signatures
Set type: gene sets mined from supplementary tables of open-access papers
Resource: https://rummagene.com/

Labelled up (261):
ABCC5, ACTN1, ADA, ADAM8, ADM, AEBP1, AGRN, ALG3, ANLN, APBB2, APOC1, APOE, AQP9, ARSJ, ATAD2, AURKA, AURKB, BASP1, BCAT1, BGN, BRCA2, CAV1, CAV2, CBX2, CCNA2,
CCNB1, CCNB2, CCNE1, CD276, CD300LF, CDC20, CDC6, CDCA2, CDCA3, CDCA4, CDCA5, CDCA8, CDH24, CDK1, CDK6, CDT1, CENPE, CENPF, CENPL, CEP55, CEP72, CHEK1, CHST11, CLEC4E, CLSPN,
COL12A1, COL16A1, COL1A1, COL1A2, COL22A1, COL27A1, COL3A1, COL4A1, COL4A2, COL5A1, COL5A2, COL6A1, COL6A2, COL6A3, COL7A1, CTSC, CTSK, CXCL10, DCBLD2, DDIT4, DEPDC1, DEPDC1B, DIAPH3, DLGAP5, DOCK5,
DTL, E2F7, ECE2, ECT2, EIF2AK2, ESCO2, FADS2, FADS3, FANCI, FAT1, FBLIM1, FBN2, FKBP10, FKBP9, FLNA, FLRT2, FLRT3, FMNL3, FN1, FNDC3B, FOXM1, FXYD5, GALNS, GALNT2, GBP5,
GINS1, GINS4, H2BC11, HIP1, HJURP, HK3, HMGB3, HMMR, HOMER3, HOXD8, HSPG2, HTRA1, IER5L, IFI30, IFI35, IFIT1, IFIT1B, IFIT2, IFIT3, IGF2BP2, IGFBP7, IL1A, IL2RA, IL7R, ITGA3,
ITGA5, ITGA6, ITGAV, ITGB4, ITGB6, KIF14, KIF18B, KIF20A, KIF23, KIFC1, KLHL5, KRT17, LAMA3, LAMA4, LAMB1, LAMB3, LAMC2, LOXL2, LRP12, LRRC8C, LTBP1, MARCKSL1, MARK1, MB21D2, MCM10,
MCM2, MCM7, MCTP1, MICAL2, MMP1, MMP11, MMP12, MMP13, MMP14, MMP2, MTBP, MYBL2, MYH10, NAV1, NCAPG, NCAPH, NCF2, NDC80, NDRG1, NID1, NPNT, NRG1, NRP2, NUF2, OAS2,
OASL, OLFML2B, OSM, P4HA1, PANX2, PDPN, PGF, PHLDB2, PLA2G7, PLAU, PLAUR, PLEK2, PLK1, PLK4, PLOD1, PLOD2, PLOD3, PLXND1, PMEPA1, POLQ, POSTN, PPP1R18, PRC1, PTHLH, PTK7,
PTPRZ1, RAD51, RAD51AP1, RAD54L, RELT, RIGI, RNASEH2A, RNF217, ROR2, RSAD2, SEMA3C, SERPINE1, SERPINE2, SERPINH1, SH2D5, SHCBP1, SKP2, SLC11A1, SLC16A1, SLC16A3, SLC19A1, SLC26A6, SLC7A11, SLC7A5, SNX10,
SORL1, SPAG4, SPAG5, SPARC, SPP1, SQLE, SULF1, TACC3, TAF1A, TCP11L1, TFPI2, TFRC, THBS2, THY1, TINAGL1, TK1, TMC7, TNC, TNFRSF12A, TONSL, TPST1, TPX2, TRIB3, TRIM59, TRIP13,
TTK, TTYH3, UBE2C, UHRF1, VAV2, VCAN, WARS1, WDHD1, XAF1, ZBP1, ZNF697

Gene set: PMC7642746-mmc3.xlsx-LeadingEdge up-Hs HGNC
Study: PMC7642746
